# entropion

Organism: Rattus norvegicus
Source: Rat Genome Database disease ontology annotations
Evidence codes: ISO sequence orthology

The turning inward (inversion) of the edge of the eyelid, with the tarsal cartilage turned inward toward the eyeball. (Dorland, 27th ed)

Genes annotated directly (2):
- Chd4 (chromodomain helicase DNA binding protein 4): ISO from ClinVar PMID:25741868
- Tubb2b (tubulin, beta 2B class IIb): ISO from ClinVar PMID:25741868

Identifier: DOID:12397
Synonyms: Entropions
Parent terms: is a eyelid disease
